GO term: fructose-1-phosphatase activity
Species: Xenopus laevis
Database: Gene Ontology annotations
Description: Catalysis of the reaction: beta-D-fructose 1-phosphate + H2O = D-fructose + phosphate.
Identifier: GO:0103026
Parent terms: is a phosphatase activity
Aspect: molecular function
Evidence codes: IEA electronic annotation; ISS sequence or structural similarity

Genes annotated directly (1):
- dcph1.L (damage control phosphatase 1 L homeolog): enables, ISS; IEA
